TG(18:2(9Z,12Z)/18:1(9Z)/20:3(8Z,11Z,14Z))[iso6]
Homo sapiens, Harmonizome dataset HMDB Metabolites of Enzymes

Link: http://www.hmdb.ca/metabolites/HMDB10485
Set type: metabolite
Association: protein-metabolite associations by manual literature curation
Measurement: association by literature curation

Genes (26):
- CES1 (carboxylesterase 1)
- MOGAT3 (monoacylglycerol O-acyltransferase 3)
- MOGAT2 (monoacylglycerol O-acyltransferase 2)
- PNLIP (pancreatic lipase)
- PNPLA4 (patatin like domain 4, phospholipase and triacylglycerol lipase)
- PLIN4 (perilipin 4)
- GPAT3 (glycerol-3-phosphate acyltransferase 3)
- CEL (carboxyl ester lipase)
- MGLL (monoglyceride lipase)
- APOC2 (apolipoprotein C2)
- MOGAT1 (monoacylglycerol O-acyltransferase 1)
- PNPLA3 (patatin like domain 3, 1-acylglycerol-3-phosphate O-acyltransferase)
- DGAT1 (diacylglycerol O-acyltransferase 1)
- PNLIPRP2 (pancreatic lipase related protein 2 (gene/pseudogene))
- PLB1 (phospholipase B1)
- PNLIPRP3 (pancreatic lipase related protein 3)
- DGAT2 (diacylglycerol O-acyltransferase 2)
- LIPE (lipase E, hormone sensitive type)
- P4HB (prolyl 4-hydroxylase subunit beta)
- LIPC (lipase C, hepatic type)
- LPL (lipoprotein lipase)
- LIPF (lipase F, gastric type)
- LIPG (lipase G, endothelial type)
- PNPLA2 (patatin like domain 2, triacylglycerol lipase)
- PNLIPRP1 (pancreatic lipase related protein 1)
- MTTP (microsomal triglyceride transfer protein)
